Organism: Homo sapiens
Source: Harmonizome dataset Phosphosite Textmining Biological Term Annotations
Set type: biological term
Association: protein-biological term associations by occurrence of biological term in abstracts of publications describing phosphosite on protein
Measurement: association by text-mining

Genes (153):
ABI1 ADD2 ADRB2 AKT1 AKT2 ARHGEF7 ASAP3 ASIC1 BMAL1 BSN CACNA1B CACNG2 CAMK1 CAMK2A CAMK2B CAMKK1 CARHSP1 CDK9 CHRNA7 CPEB1 CPLX2 CREB1 CREBBP CRK CTNNB1
DBN1 DCLK1 DLG4 DLGAP1 DSN1 EIF2S1 EIF4EBP1 EIF4EBP2 EIF4G3 ELK1 FMR1 FOSB FOXO3 FZR1 GABBR2 GABRB2 GABRG2 GAP43 GJD2 GLRB GPHN GRIA1 GRIA2 GRIA3 GRIA4
GRID2 GRIK2 GRIK5 GRIN1 GRIN2A GRIN2B GRM5 GRM7 GSK3A GSK3B H3-3B H3C1 HES1 HMGCS2 IRS1 ITGB4 ITPKA KALRN KCNA4 KCNB1 KCND2 KCNH2 KCNMA1 KLC2 KLF16
KNL1 KRT8 KSR1 L1CAM LMTK2 MAP2 MAP2K2 MAPK1 MAPK14 MAPK3 MAPK8 MAPT MARCKS MARK2 MECP2 MEF2A MET MTOR NBN NEFL NOS1 NSMF NTRK1 NTRK2 PACSIN1
PAK1 PARD6A PHGDH PICK1 PLK2 PPP1CA PPP1R1A PPP1R1B PPP1R2 PPP1R9B PRKCG PRKCI PRKCZ PSEN1 PSMC5 PTK2 PTK2B PTPN5 PXN RAPGEF1 RELA RIMS1 RPH3A RPS6 RPS6KA5
RPS6KB1 RPS6KB2 SCN2A SDC2 SIPA1L1 SLC12A5 SLC38A3 SNAI1 SNAP25 SNAPIN SNCA SNCB SPTAN1 SRR STAT3 STMN1 STMN2 STXBP1 STXBP5 SYN1 SYN2 SYN3 SYT12 TAOK2 TH
TIAM1 WASF1 WWC1

Gene set: plasticity
